hypokalemia
Xenopus tropicalis, Alliance of Genome Resources disease annotations

Abnormally low potassium concentration in the blood. It may result from potassium loss by renal secretion or by the gastrointestinal route, as by vomiting or diarrhea. It may be manifested clinically by neuromuscular disorders ranging from weakness to paralysis, by electrocardiographic abnormalities (depression of the T wave and elevation of the U wave), by renal disease, and by gastrointestinal disorders. (Dorland, 27th ed)

Identifier: DOID:4500
Synonyms: hypokalemias; hypopotassemia; hypopotassemias; potassium deficiency disorder
Parent terms: is a mineral metabolism disease; is a Water-Electrolyte Imbalance
Evidence codes: IEA electronic annotation

Associated genes (4):
- akr1b1 (aldo-keto reductase family 1, member B1 (aldose reductase)): marker via orthology, IEA based on Akr1b1 (Rno)
- atp12al (ATPase, H+/k+ transporting, nongastric, alpha polypeptide like): marker via orthology, IEA based on Atp12a (Rno)
- kcnj16 (potassium inwardly rectifying channel subfamily J member 16): implicated via orthology, IEA based on Kcnj16 (Rno)
- rhcg (Rh family C glycoprotein): marker via orthology, IEA based on Rhcg (Rno)
